# adult mushroom body beta'-lobe

Organism: Drosophila melanogaster
Source: FlyBase phenotype annotations (phenotypic class, or the anatomical structure affected)

Subregion of the adult mushroom body medial lobe (Ito et al., 2014). It is composed of the medial branches of alpha'/beta' Kenyon cells (Ito et al., 2014).

Genes whose perturbation gives this phenotype (10):
- plum (plum): plum<Δ1> PMID:31611773
- tum (tumbleweed): tum<347> PMID:15738386
- drl (derailed): drl<P1> PMID:11335107
- sgl (sugarless): sgl<BG01214> PMID:19519879
- Nab2 (Nuclear polyadenosine RNA-binding 2): Nab2<ex3> PMID:38985523
- CG32572 (uncharacterized protein): CG32572<BG01683> PMID:19519879
- dac (dachshund): dac<3> PMID:15818552; dac<3> (somatic clone) PMID:10821764
- CG3638 (uncharacterized protein): Motor<BG00376> PMID:19519879
- cas (castor): cas<290> (cell non-autonomous, somatic clone) PMID:11335107
- eas (easily shocked): eas<alaE13> PMID:11691997; eas<alaP> PMID:10623899; eas<2> PMID:15766757; 2 more

Identifier: FBbt:00013694
Synonyms: beta' L; beta'-lobe; beta'-lobe of mushroom body
Parent terms: is a synaptic neuropil subdomain; is a mushroom body neuropil subdivision; part of medial lobe of adult mushroom body
